Gene set: TG(18:4(6Z,9Z,12Z,15Z)/24:1(15Z)/18:4(6Z,9Z,12Z,15Z))
Species: Homo sapiens
Database: Harmonizome dataset HMDB Metabolites of Enzymes
Link: http://www.hmdb.ca/metabolites/HMDB55441
Set type: metabolite
Association: protein-metabolite associations by manual literature curation
Measurement: association by literature curation

Genes (34):
MOGAT1 LIPE MOGAT2 CES1 PNPLA4 LPL DGAT2 SLC27A1 PNPLA3 MOGAT3 CEL CPT2 LIPG MGLL PLB1 LIPA APOB P4HB CPT1A MTTP APOC3 PNLIPRP2 APOA1 LIPC CETP
CD36 LIPF APOE PNLIPRP1 CPT1B APOA5 APOA4 DGAT1 PNLIP
